Organism: Homo sapiens
Source: Harmonizome dataset HMDB Metabolites of Enzymes
Set type: metabolite
Association: protein-metabolite associations by manual literature curation
Measurement: association by literature curation

Genes (34):
APOA1 APOA4 APOA5 APOB APOC3 APOE CD36 CEL CES1 CETP CPT1A CPT1B CPT2 DGAT1 DGAT2 LIPA LIPC LIPE LIPF LIPG LPL MGLL MOGAT1 MOGAT2 MOGAT3
MTTP P4HB PLB1 PNLIP PNLIPRP1 PNLIPRP2 PNPLA3 PNPLA4 SLC27A1

Gene list: TG(20:0/20:2n6/22:0)
Link: http://www.hmdb.ca/metabolites/HMDB45920
